# FACT complex

Organism: Schizosaccharomyces pombe
Source: Gene Ontology annotations
Aspect: cellular component
Evidence codes: IBA biological aspect of ancestor; IDA direct assay; IEA electronic annotation; IPI physical interaction

A histone chaperone complex that facilitates nucleosome disassembly and reassembly upon DNA or RNA polymerase passage.

Genes annotated directly (2):
- spt16 (histone H2A-H2B chaperone, FACT complex subunit Spt16): part of, IDA PMID:17614284; IPI PMID:17614284; IEA; IBA
- pob3 (histone H2A-H2B chaperone, FACT complex subunit Pob3): part of, IDA PMID:17614284; IPI PMID:17614284; IBA

Identifier: GO:0035101
Synonyms: Facilitates chromatin transcription complex
Parent terms: is a transcription elongation factor complex; part of chromatin
